BIK (Homo sapiens): relations recorded in curated interaction databases

BIK interacts with ADGRE2 (IntAct/BioGRID) [PMID 32296183]; ADIPOQ (IntAct/BioGRID) [PMID 32296183]; AIG1 (IntAct/BioGRID) [PMID 32296183]; ALG8 (IntAct/BioGRID) [PMID 32296183]; ANKRD46 (IntAct/BioGRID) [PMID 32296183]; ANKRD9 (BioGRID) [PMID 31387940]; APOD (IntAct/BioGRID) [PMID 32296183]; APP (BioGRID) [PMID 21832049]; ASB11 (BioGRID) [PMID 31387940]; ASB17 (BioGRID) [PMID 31387940]; ATF2 (BIND) [PMID 15546613]; BCL2 (BIND/IntAct/DIP/BioGRID/HPRD) [PMID 8816500, 9130713, 9463381, 9488477, 12853473, 15694340 and 5 more]; BCL2A1 (BIND/IntAct/BioGRID/HPRD) [PMID 10381646, 15694340, 25416956, 31515488, 32296183]; BCL2L1 (BIND/IntAct/DIP/BioGRID/HPRD) [PMID 9027312, 11342619, 12853473, 15694340, 15721256, 16189514 and 5 more]; BCL2L10 (IntAct/BioGRID) [PMID 9878060, 23235460, 32296183]; BCL2L11 (IntAct) [PMID 23235460]; BCL2L2 (BIND/IntAct/BioGRID/HPRD) [PMID 10381646, 15694340, 16697956, 25416956, 27107012, 30217970 and 1 more]; BCL2L2-PABPN1 (BIND/IntAct/BioGRID/HPRD) [PMID 10381646, 15694340, 16697956, 25416956, 27107012, 30217970 and 1 more]; BMP10 (IntAct/BioGRID) [PMID 32296183]; BNC1 (BIND) [PMID 15694340]; BNIP3 (IntAct/BioGRID) [PMID 32296183]; BRICD5 (IntAct/BioGRID) [PMID 32296183]; BTN2A2 (IntAct/BioGRID) [PMID 32296183]; C14orf180 (IntAct/BioGRID) [PMID 32296183]; C2CD2L (IntAct) [PMID 32296183].
BIK interacts with C3orf52 (IntAct/BioGRID) [PMID 32296183]; C4orf3 (IntAct/BioGRID) [PMID 32296183]; CACNG1 (IntAct) [PMID 32296183]; CD53 (IntAct/BioGRID) [PMID 32296183]; CD72 (IntAct/BioGRID) [PMID 32296183]; CLDN19 (IntAct/BioGRID) [PMID 32296183]; CMTM5 (IntAct/BioGRID) [PMID 32296183]; CMTM7 (IntAct/BioGRID) [PMID 32296183]; CNIH1 (IntAct/BioGRID) [PMID 32296183]; CNIH3 (IntAct/BioGRID) [PMID 32296183]; CREB3 (IntAct/BioGRID) [PMID 21516116, 31515488]; CRKL (IntAct/BioGRID) [PMID 21988832]; CSNK2A1 (BioGRID) [PMID 34741311]; CTXN3 (IntAct/BioGRID) [PMID 32296183]; CUL5 (BioGRID) [PMID 31387940]; CXCL16 (BioGRID) [PMID 32296183]; CYB561 (IntAct/BioGRID) [PMID 32296183]; CYB5B (IntAct/BioGRID) [PMID 32296183]; DENND4A (BIND) [PMID 14980218]; E2F1 (BIND) [PMID 11799066, 11799067]; E2F4 (BIND) [PMID 11799066, 11799067, 15525513, 15782160]; ELOVL4 (IntAct/BioGRID) [PMID 32296183]; ERGIC3 (IntAct/BioGRID) [PMID 32296183]; ESR1 (BIND) [PMID 16009131]; EXOC3L2 (IntAct/BioGRID) [PMID 32296183].
BIK interacts with FAM209A (IntAct/BioGRID) [PMID 32296183]; FAM241B (IntAct/BioGRID) [PMID 32296183]; FAM3C (IntAct/BioGRID) [PMID 32296183]; FATE1 (IntAct/BioGRID) [PMID 21516116, 25416956, 31515488, 32296183]; FCGR1A (IntAct/BioGRID) [PMID 32296183]; FOXA1 (BIND) [PMID 16009131]; GIMAP1 (IntAct) [PMID 32296183]; GPX8 (IntAct/BioGRID) [PMID 32296183]; GRM2 (IntAct/BioGRID) [PMID 32296183]; H3-4 (BIND) [PMID 15680324]; HEATR6 (BIND) [PMID 16009131]; INSIG2 (IntAct/BioGRID) [PMID 32296183]; JUN (BIND) [PMID 15546613]; KCNN4 (IntAct/BioGRID) [PMID 32296183]; MARCHF5 (IntAct/BioGRID) [PMID 32296183]; MCL1 (IntAct/BioGRID/HPRD) [PMID 15694340, 16697956, 21613222]; MS4A13 (IntAct/BioGRID) [PMID 32296183]; NAT8 (IntAct/BioGRID) [PMID 32296183]; NR2F2 (IntAct/BioGRID) [PMID 21988832]; NRM (IntAct/BioGRID) [PMID 32296183]; PBX3 (IntAct/BioGRID) [PMID 32296183]; PGAP2 (IntAct/BioGRID) [PMID 32296183]; PGRMC1 (IntAct/BioGRID) [PMID 32296183]; PLN (IntAct/BioGRID) [PMID 32296183]; PLP1 (IntAct/BioGRID) [PMID 32296183].
BIK interacts with PLP2 (IntAct/BioGRID) [PMID 32296183]; PLPP4 (IntAct/BioGRID) [PMID 32296183]; POLR2A (BIND) [PMID 15899964, 16009131]; RBL2 (BIND) [PMID 15525513]; REEP4 (IntAct/BioGRID) [PMID 32296183]; RELA (BIND) [PMID 14527995]; RHBDL3 (BioGRID) [PMID 22795130]; RPS27A (DIP) [PMID 17535899]; RUSF1 (IntAct/BioGRID) [PMID 32296183]; S100A1 (IntAct/BioGRID) [PMID 27107012]; SCAMP4 (IntAct/BioGRID) [PMID 32296183]; SEC22A (IntAct/BioGRID) [PMID 32296183]; SELENOK (IntAct/BioGRID) [PMID 32296183]; SERP1 (IntAct/BioGRID) [PMID 32296183]; SERP2 (IntAct/BioGRID) [PMID 32296183]; SLC30A8 (IntAct) [PMID 32296183]; SLC35A4 (IntAct) [PMID 32296183]; SLC35E3 (IntAct/BioGRID) [PMID 32296183]; SLC37A4 (IntAct/BioGRID) [PMID 32296183]; SLC39A7 (IntAct/BioGRID) [PMID 32296183]; SMIM1 (IntAct/BioGRID) [PMID 32296183]; SOCS3 (BioGRID) [PMID 21988832]; SP1 (BIND) [PMID 14980218]; STRIT1 (IntAct) [PMID 32296183]; STX8 (IntAct/BioGRID) [PMID 32296183].
BIK interacts with TAF1 (BIND) [PMID 15899964]; TANK (IntAct/BioGRID) [PMID 21988832]; TMBIM1 (IntAct/BioGRID) [PMID 32296183]; TMEM107 (IntAct/BioGRID) [PMID 32296183]; TMEM11 (IntAct/BioGRID) [PMID 32296183]; TMEM120A (IntAct) [PMID 32296183]; TMEM14B (IntAct/BioGRID) [PMID 32296183]; TMEM14C (IntAct/BioGRID) [PMID 32296183]; TMEM199 (IntAct/BioGRID) [PMID 32296183]; TMEM222 (IntAct/BioGRID) [PMID 32296183]; TMEM229B (IntAct/BioGRID) [PMID 32296183]; TMEM243 (IntAct/BioGRID) [PMID 32296183]; TMEM254 (IntAct/BioGRID) [PMID 32296183]; TMEM60 (IntAct/BioGRID) [PMID 32296183]; TMEM80 (IntAct/BioGRID) [PMID 32296183]; TMEM86B (IntAct/BioGRID) [PMID 32296183]; TMEM97 (IntAct/BioGRID) [PMID 32296183]; TP53 (BIND) [PMID 14980218]; TRARG1 (BioGRID) [PMID 32296183]; TSPO2 (IntAct/BioGRID) [PMID 32296183]; UBA52 (DIP) [PMID 17535899]; UBB (DIP) [PMID 17535899]; UBC (IntAct/DIP) [PMID 17535899]; UBIAD1 (IntAct/BioGRID) [PMID 32296183]; VAMP3 (IntAct/BioGRID) [PMID 32296183].
BIK interacts with VAMP5 (IntAct/BioGRID) [PMID 32296183]; VCP (BioGRID) [PMID 31387940]; VKORC1 (IntAct) [PMID 32296183]; ZFPL1 (IntAct/BioGRID) [PMID 32296183].
BIK is in a complex with BCL2L2 (IntAct) [PMID 14681455]; BCL2L2-PABPN1 (IntAct) [PMID 14681455].